Pathway: Stabilization and expansion of the E-cadherin adherens junction
Species: Mus musculus
Database: NCI-Nature Pathway Interaction Database, Enrichment Map gene sets
Note: members projected from human orthologs

Genes (41):
- Lpp (LIM domain containing preferred translocation partner in lipoma)
- Exoc4 (exocyst complex component 4)
- Egf (epidermal growth factor)
- Ctnna1 (catenin alpha 1)
- Actn1 (actinin, alpha 1)
- Mgat3 (mannoside acetylglucosaminyltransferase 3)
- Diaph1 (diaphanous related formin 1)
- Git1 (GIT ArfGAP 1)
- Pip5k1c (phosphatidylinositol-4-phosphate 5-kinase, type 1 gamma)
- Hgf (hepatocyte growth factor)
- Ctnnb1 (catenin beta 1)
- Rock1 (Rho-associated coiled-coil containing protein kinase 1)
- Afdn (afadin, adherens junction formation factor)
- Zyx (zyxin)
- Igf1 (insulin-like growth factor 1)
- Cdh1 (cadherin 1)
- Kifc3 (kinesin family member C3)
- Aqp5 (aquaporin 5)
- Efna1 (ephrin A1)
- Abi1 (abl interactor 1)
- Ctnnd1 (catenin delta 1)
- Lima1 (LIM domain and actin binding 1)
- Epha2 (Eph receptor A2)
- Exoc3 (exocyst complex component 3)
- Igf1r (insulin-like growth factor I receptor)
- Myl2 (myosin, light polypeptide 2, regulatory, cardiac, slow)
- Nckap1 (NCK-associated protein 1)
- Stx4a (syntaxin 4A (placental))
- Nectin2 (nectin cell adhesion molecule 2)
- Nck1 (non-catalytic region of tyrosine kinase adaptor protein 1)
- Camsap3 (calmodulin regulated spectrin-associated protein family, member 3)
- Rhoa (ras homolog family member A)
- Aqp3 (aquaporin 3)
- Plekha7 (pleckstrin homology domain containing A7)
- Vasp (vasodilator-stimulated phosphoprotein)
- Arf6 (ARF GTPase 6)
- Vcl (vinculin)
- Met (met proto-oncogene, receptor tyrosine kinase)
- Myo6 (myosin VI)
- Cyfip2 (cytoplasmic FMR1 interacting protein 2)
- Egfr (epidermal growth factor receptor)
